microRNA set: NONHSAG008567
Species: Homo sapiens
Database: miEAA, NPInter precursor

microRNAs (1):
hsa-mir-30c-1
